# UBP1 (upstream binding protein 1)

Organism: Homo sapiens
Source: ChEA3 tissue library, heart
Content: genes co-expressed with the factor in samples of this tissue

Co-expressed genes (300):
ZC3H7A, VAMP3, ZDHHC6, TBC1D20, RAB5A, ETF1, CLSTN1, APP, NCSTN, ZDHHC5, VAMP7, HGSNAT, TGOLN2, ACVR1, DDX42, OXSR1, RNF121, GTF2H1, VIPAS39, ACTR2, GANAB, MICU1, FIG4, CTTN, VPS41,
KIF3B, ASNSD1, VPS39, PLAA, ZFYVE1, PPP3R1, PIP5K1A, GLT8D1, UBE2Z, NT5C2, NSF, CYB561D1, SCARB2, CLINT1, ALDH9A1, AZI2, SEC31A, FNBP1, NSUN2, TATDN2, PIGG, CUL2, SNX12, FKBP15, AIDA,
PSMD5, RPN2, NCBP2, KLHL20, UTP14C, TRAF3, TBK1, OSBP, DCTD, ERCC3, PIAS3, GOLGA5, LAMP2, TMEM184C, DPAGT1, ARPC3, ZNHIT6, UNC50, BFAR, MTMR2, ATRN, MBTPS2, MYL12B, USP14, ZNF354A,
STT3A, NARS1, EXOC1, GPAT4, OCRL, SRPRA, ABRAXAS2, M6PR, NPR2, TMED10, STX7, TOR1A, NIPA2, ABCC1, CDV3, PTTG1IP, STX16, GOLPH3, RARS2, YME1L1, ANKIB1, ELAC1, TMEM230, BSDC1, PHAX,
CRK, PKD2, GMPR2, AREL1, RNF145, ATP6V1B2, EIF2S1, RIMOC1, FKTN, SLC71A1, RBM22, TSR1, CANT1, TTC8, ATG3, TMEM181, SNX33, ARF4, ANAPC5, DYNC1LI2, HARS1, SDAD1, LAPTM4A, ERCC5, QSOX2,
ZBTB2, ACTN4, SLC35B3, DNAJC14, PIP4K2C, INTS13, RIC8A, ANTXR1, GOPC, SIDT2, ORMDL1, TMEM214, SMG6, TAF9, ZMPSTE24, TCTN3, BTD, SLC9D1, REXO2, RAB5C, SEC22C, TMEM131, HEG1, APMAP, KCTD10,
GPR107, WDR53, GALNS, STX2, DDX47, LTV1, ABHD17C, TRIM37, PICALM, ACTR3, ERGIC1, RAB3GAP1, RABL2B, GOLGA7, SUMF2, ENTPD5, BACE1, TTC27, BRCC3, ZDHHC3, ZNF317, UBAP1, STXBP3, WDFY1, CTIF,
WASHC5, SEC24C, SPRED2, IPO8, GAL3ST4, CNN3, CALU, TLK1, CNST, TWF1, STAU1, XPO6, APH1B, PIGK, ERLEC1, EMC7, DEGS1, ZNF561, NOL8, TRIM26, TMEM237, NIPAL2, TRIAP1, ADPRM, GSS,
UBE2H, TNPO2, SUPT7L, TMEM14A, NRDC, ZFC3H1, SRP54, YIPF1, TPD52L2, N4BP1, TSHZ3, CDC50A, HDLBP, TSLIG3A, STT3B, SEC23IP, PRORP, GOLGA1, ASAP2, MAP3K7, SPIN3, SEC16A, VPS4B, TCAF1, MAPKAP1,
RMND1, PIGW, LEPROT, RYK, ERMARD, BAG5, KMT5A, RNF4, SWAP70, SPATA31H1, ATP6V1H, TFG, WTAP, MSN, TMEM185B, FASTKD3, PDIA3, WSB2, FAIM, STIMATE, USP32, CLIP3, NAGK, JOSD1, PI4K2A,
URI1, FAM8A1, FKBP9, RNF170, EPB41L2, TPST1, SLC35B2, ZDHHC16, STAT1, FBXO7, ARHGEF10, TM9SF4, NECAP2, AKAP10, C1orf198, ATP2C1, MTMR11, AP2B1, DCAF17, PCYOX1, GOLPH3L, DDX5, STAT2, TBC1D9B, VPS26B,
FHIP2A, HDAC7, C8orf76, EXT2, STRAP, HMGN4, PSMD1, GORASP2, SCRN1, C5orf15, NDST1, MARVELD1, FAM120B, CTR9, ZDHHC13, MCFD2, ICMT, PLPP6, SUPT6H, TXNDC9, PSMG2, RWDD2B, TCTA, ARL8B, TRAF5
